Organism: Rattus norvegicus
Source: Rat Genome Database disease ontology annotations
Evidence codes: ISO sequence orthology

Genes annotated directly (1):
- Sobp (sine oculis binding protein homolog): ISO from OMIM; ISO from ClinVar PMID:25741868

Disease: Impaired intellectual development, anterior maxillary protrusion, and strabismus
Identifier: DOID:9004901
Synonyms: INTELLECTUAL DISABILITY, ANTERIOR MAXILLARY PROTRUSION, AND STRABISMUS; MENTAL RETARDATION, ANTERIOR MAXILLARY PROTRUSION, AND STRABISMUS; MRAMS; SOBP-RELATED CONDITION
Parent terms: is a intellectual disability; is a strabismus; is a Jaw Abnormalities
